# small protein activating enzyme binding (GO:0044388)

Organism: Rattus norvegicus
Source: miEAA, GO Annotations indirect mature

microRNAs (1):
- rno-miR-199a-5p
